Set: ZNF2
Species: Homo sapiens
Database: Harmonizome dataset Pathway Commons Protein-Protein Interactions
Description: zinc finger protein 2. The protein encoded by this gene belongs to the C2H2-type zinc-finger protein family. The exact function of this gene is not known, however, zinc-finger proteins are known to interact with DNA and function as transcription regulators. Alternatively spliced transcript variants encoding different isoforms have been found for this gene. [provided by RefSeq, Apr 2014] (NCBI Entrez Gene Database, 7549)
Link: http://www.ncbi.nlm.nih.gov/gene/7549
Set type: interacting protein
Association: protein-protein associations from low-throughput or high-throughput protein-protein interaction data
Measurement: association by data aggregation

Genes (4):
APP NRF1 PRMT5 TRIM28
